# BIOCARTA_RARRXR_PATHWAY

Organism: Homo sapiens
Source: MSigDB 2026.2.Hs, BioCarta pathways

Nuclear receptors coordinate the activities of chromatin remodeling complexes and coactivators to facilitate initiation of transcription in carcinoma cells. RXR and RAR are nuclear receptors that bind either all trans retinoic (tRA) or 9cis retinoic acid (9cisRA). In the absence of ligand corepressors with histone deacetylase activity are bound to the RAR/RXR hetrodimer and suppress transcription. Once they bind retinoic acid a conformational change in the receptors cause the dissociation of the corepressors and the binding of coactivators with histone acetylase activity (1). Following ligand binding by the hetrodimer the receptors and proteins in the basal transcription machinery (like TBP and TAF135) are degraded by the proteasome (2).

Members (7):
GTF2A1, KAT2B, NCOA1, NCOR2, RARA, RXRA, TBP
